Disease: ichthyosis follicularis-alopecia-photophobia syndrome 1
Species: Xenopus tropicalis
Database: Alliance of Genome Resources disease annotations
Description: A syndrome characterized by ichthyosis follicularis, atrichia, and photophobia that has material basis in hemizygous or homozygous mutation in the MBTPS2 gene on chromosome Xp22.12.
Identifier: DOID:0111821
Synonyms: ichthyosis follicularis, atrichia, and photophobia with or without brain anomalies, retardation, ectodermal dysplasia, skeletal malformations, Hirschsprung disease, ear/eye anomalies, cleft palate/cryptorchidism, and kidney dysplasia/hypoplasia; ichthyosis follicularis-atrichia-photophobia syndrome 1; IFAP1; IFAP syndrome 1; IFAP syndrome-1 with or without Bresheck syndrome; IFAP syndrome with or without Bresheck syndrome
Parent terms: is a X-linked recessive disease; is a IFAP Syndrome
Evidence codes: IEA electronic annotation

Associated genes (1):
- mbtps2 (membrane bound transcription factor peptidase, site 2): implicated via orthology, IEA based on MBTPS2 (Hsa)
